anaphase-promoting complex
Homo sapiens, miEAA, miRPathDB GO Cellular component mature

microRNAs (1):
- hsa-miR-16-5p
